Gene set: PMC7476571 F4
Species: Homo sapiens
Database: Enrichr library PFOCR Pathways 2023
Study: PMC7476571
Set type: genes read from a pathway figure of a published paper
Resource: https://pfocr.wikipathways.org/

Genes (13):
- TK2 (thymidine kinase 2)
- JAK1 (Janus kinase 1)
- STAT1 (signal transducer and activator of transcription 1)
- IFNGR1 (interferon gamma receptor 1)
- JAK2 (Janus kinase 2)
- IRF9 (interferon regulatory factor 9)
- IFNAR2 (interferon alpha and beta receptor subunit 2)
- IFNGR2 (interferon gamma receptor 2)
- IRF3 (interferon regulatory factor 3)
- IRF7 (interferon regulatory factor 7)
- STAT2 (signal transducer and activator of transcription 2)
- TYK2 (tyrosine kinase 2)
- IFNAR1 (interferon alpha and beta receptor subunit 1)
